Cell type: Memory T cell, Peritoneal fluid
Species: Homo sapiens
Database: CellMarker 2.0
Cell Ontology: CL:0000813
Papers: Mass cytometry analysis reveals a distinct immune environment in peritoneal fluid in endometriosis: a characterisation study. BMC medicine 2020 (PMID 31907005)
Tissue: Peritoneal fluid
Condition: normal

Marker genes (1):
- CD45RA: experiment (PMID 31907005)
